Organism: Drosophila melanogaster
Source: Alliance of Genome Resources disease annotations
Evidence codes: IEA electronic annotation

Associated genes (1):
- l(2)41Ab (lethal (2) 41Ab): implicated via orthology, IEA based on CCDC40 (Hsa)

Disease: primary ciliary dyskinesia 15
A primary ciliary dyskinesia that is characterized by autosomal recessive inheritance with inner dynein arm defect, axonemal disorganization, recurrent respiratory infections and has material basis in homozygous or compound heterozygous mutation in the CCDC40 gene on chromosome 17q25.
Identifier: DOID:0110623
Synonyms: CCDC40-related condition; CCDC40-RELATED DISORDERS; CILD15; primary ciliary dyskinesia 15, with or without situs inversus
Parent terms: is a primary ciliary dyskinesia
